IL1RAPL2 (Homo sapiens): relations recorded in curated interaction databases

IL1RAPL2 interacts with EGFR (BioGRID) [PMID 28065597]; H2BC21 (IntAct/BioGRID) [PMID 30021884].